Organism: Drosophila melanogaster
Source: Alliance of Genome Resources curated wild-type expression

Genes expressed here (1):
- Fas2 (Fasciclin 2): (adult stage, immunohistochemistry) PMID:14689489

Structure: adult cervical nerve
A bilaterally paired nerve that connects laterally to the cervical connective immediately posterior to where it enters the thorax (Power, 1948; Court et al., 2020). Each cervical nerve extends laterally, branching and innervating horizontal muscles of the anterior thorax (Power, 1948; Court et al., 2020).
Identifier: FBbt:00004053
Synonyms: CvN; CvNv
Parent terms: is a prothoracic nerve; part of adult prothoracic segment; part of adult nervous system
